Gene class: Elevated expression in Neuronal cells (cell type group) (part 3 of 4)
Species: Homo sapiens
Database: Human Protein Atlas

Genes, continued:
- ZNF385D: (cell type enhanced, 1649.6 nCPM)
- SYNGR3: (group enriched, 63.9 nCPM)
- FGF3: (cell type enriched, 2.2 nCPM)
- SV2B (synaptic vesicle glycoprotein 2B): (group enriched, 614.8 nCPM)
- DISP2: (cell type enhanced, 45.7 nCPM)
- BX664615.2: (group enriched, 6.9 nCPM)
- SORCS1: (cell type enhanced, 508.5 nCPM)
- TUBB4A: (cell type enhanced, 96.2 nCPM)
- RD3: (cell type enriched, 265.0 nCPM)
- ABLIM3: (cell type enhanced, 790.2 nCPM)
- PROX1: (cell type enhanced, 548.9 nCPM)
- NOP2: (cell type enhanced, 10.6 nCPM)
- GNAO1: (cell type enhanced, 454.7 nCPM)
- EFR3A: (cell type enhanced, 680.1 nCPM)
- AMPH: (cell type enhanced, 438.9 nCPM)
- DPYSL4 (dihydropyrimidinase like 4): (cell type enhanced, 62.1 nCPM)
- CLN3: (cell type enhanced, 11.2 nCPM)
- TLX3: (group enriched, 4.5 nCPM)
- MPP4: (cell type enriched, 1343.5 nCPM)
- AGPAT5: (cell type enhanced, 75.3 nCPM)
- OR4D1: (cell type enhanced, 3.9 nCPM)
- PPFIA2: (group enriched, 1392.7 nCPM)
- IQSEC3 (IQ motif and Sec7 domain ArfGEF 3): (group enriched, 119.5 nCPM)
- PLPPR1: (group enriched, 291.4 nCPM)
- TNFRSF25: (cell type enhanced, 59.1 nCPM)
- RDH12: (cell type enhanced, 358.1 nCPM)
- EEF1A2: (cell type enhanced, 154.3 nCPM)
- KCTD16: (cell type enhanced, 645.1 nCPM)
- CRB1: (cell type enhanced, 337.3 nCPM)
- SHISA8: (group enriched, 272.5 nCPM)
- RTBDN: (cell type enriched, 18.8 nCPM)
- SCG5: (cell type enhanced, 178.6 nCPM)
- PRDM14: (group enriched, 2.1 nCPM)
- LRFN1: (cell type enhanced, 27.4 nCPM)
- STIMATE: (cell type enhanced, 23.3 nCPM)
- SYT11: (cell type enhanced, 134.2 nCPM)
- CAMK4: (cell type enhanced, 599.5 nCPM)
- NFASC: (cell type enhanced, 418.7 nCPM)
- AMT: (group enriched, 12.1 nCPM)
- ABHD17B: (cell type enhanced, 434.7 nCPM)
- MACROD2: (cell type enhanced, 3840.5 nCPM)
- LRRC24 (leucine rich repeat containing 24): (cell type enhanced, 60.9 nCPM)
- SURF4: (group enriched, 28.5 nCPM)
- ZNF382: (cell type enhanced, 52.1 nCPM)
- IFT88: (cell type enhanced, 390.2 nCPM)
- HERC3: (group enriched, 100.9 nCPM)
- WASF3: (cell type enhanced, 236.4 nCPM)
- ADGRB3: (group enriched, 4026.4 nCPM)
- CEP164: (cell type enhanced, 623.1 nCPM)
- ELOVL2: (group enriched, 161.5 nCPM)
- GLRA2: (cell type enriched, 176.8 nCPM)
- ENSG00000259066: (group enriched, 4.4 nCPM)
- RIT2: (group enriched, 523.1 nCPM)
- NANOS3: (group enriched, 9.4 nCPM)
- ZNF222: (group enriched, 6.0 nCPM)
- PLCL2: (group enriched, 286.9 nCPM)
- MSRA: (cell type enhanced, 929.3 nCPM)
- ZNF623: (group enriched, 20.0 nCPM)
- WDR17: (cell type enhanced, 273.1 nCPM)
- LHFPL6 (LHFPL tetraspan subfamily member 6): (cell type enhanced, 947.6 nCPM)
- ADAMTS17: (cell type enhanced, 817.4 nCPM)
- SLC8A2: (cell type enhanced, 95.1 nCPM)
- PCDH11Y: (cell type enriched, 789.3 nCPM)
- SLITRK3: (group enriched, 19.9 nCPM)
- AHI1: (cell type enhanced, 2047.6 nCPM)
- DLG4: (cell type enriched, 209.1 nCPM)
- CELF3: (group enriched, 101.3 nCPM)
- ANO2 (anoctamin 2): (cell type enhanced, 2368.4 nCPM)
- ZNF366 (zinc finger protein 366): (group enriched, 153.2 nCPM)
- YPEL4: (cell type enhanced, 20.8 nCPM)
- ZNF285: (group enriched, 12.5 nCPM)
- FXYD7: (group enriched, 41.1 nCPM)
- NLRP8: (cell type enhanced, 3.9 nCPM)
- PIK3R2: (group enriched, 14.0 nCPM)
- DBP: (cell type enhanced, 194.5 nCPM)
- ACAD11: (group enriched, 84.8 nCPM)
- GNG10: (cell type enhanced, 20.7 nCPM)
- DDC: (cell type enhanced, 108.9 nCPM)
- ZNF699 (zinc finger protein 699): (cell type enhanced, 40.1 nCPM)
- CASZ1: (cell type enhanced, 1091.4 nCPM)
- POU4F2: (cell type enriched, 15.5 nCPM)
- UBAP1L: (cell type enhanced, 292.5 nCPM)
- DHRS11: (cell type enhanced, 14.0 nCPM)
- SYN1: (cell type enhanced, 57.5 nCPM)
- NME1-NME2: (cell type enhanced, 11.8 nCPM)
- ABHD16A: (group enriched, 25.1 nCPM)
- SMIM44: (cell type enhanced, 3.8 nCPM)
- THTPA: (cell type enhanced, 10.9 nCPM)
- EML5: (cell type enhanced, 575.6 nCPM)
- RAX2: (group enriched, 123.9 nCPM)
- PLCD4: (group enriched, 311.7 nCPM)
- CASTOR2 (cytosolic arginine sensor for mTORC1 subunit 2): (cell type enhanced, 106.2 nCPM)
- AIPL1: (cell type enriched, 2243.6 nCPM)
- LSMEM1: (cell type enhanced, 8.4 nCPM)
- YPEL2 (yippee like 2): (cell type enhanced, 743.7 nCPM)
- SLC17A8: (cell type enhanced, 18.2 nCPM)
- LRCH2: (cell type enhanced, 64.3 nCPM)
- CAPN9: (group enriched, 208.3 nCPM)
- BACE1: (cell type enhanced, 180.1 nCPM)
- TFAP2B: (cell type enhanced, 594.4 nCPM)
- GRAMD1B: (cell type enhanced, 1246.2 nCPM)
- PCBP3 (poly(rC) binding protein 3): (cell type enhanced, 1289.7 nCPM)
- GSK3A: (cell type enhanced, 16.0 nCPM)
- GABRA2: (group enriched, 257.8 nCPM)
- SMCR8 (SMCR8-C9orf72 complex subunit): (group enriched, 6.0 nCPM)
- ITPK1: (group enriched, 46.6 nCPM)
- WDR97: (cell type enhanced, 10.5 nCPM)
- SEC61A2: (cell type enhanced, 80.1 nCPM)
- STMN2: (cell type enhanced, 559.9 nCPM)
- RNFT2: (cell type enhanced, 56.2 nCPM)
- EPB41: (cell type enhanced, 1120.2 nCPM)
- KIAA1549L: (cell type enhanced, 297.4 nCPM)
- RORB: (group enriched, 1869.2 nCPM)
- PRELID3A: (cell type enhanced, 30.9 nCPM)
- SNX15: (cell type enhanced, 11.0 nCPM)
- CHRNA5: (group enriched, 60.0 nCPM)
- CNTN4: (cell type enhanced, 2341.9 nCPM)
- GUCY2F: (cell type enriched, 136.8 nCPM)
- PPFIA3 (PPFI scaffold protein A3): (cell type enhanced, 72.1 nCPM)
- CNKSR2: (group enriched, 729.9 nCPM)
- RAPGEF6: (group enriched, 297.3 nCPM)
- MCRIP1: (cell type enhanced, 26.9 nCPM)
- SLC23A2: (cell type enhanced, 766.4 nCPM)
- GABRD: (cell type enriched, 76.4 nCPM)
- PDE6B: (cell type enriched, 628.1 nCPM)
- HS3ST4: (group enriched, 295.3 nCPM)
- KIF3A: (cell type enhanced, 220.4 nCPM)
- TLCD5: (cell type enhanced, 88.2 nCPM)
- CCDC85A: (group enriched, 236.0 nCPM)
- MARCHF11 (membrane associated ring-CH-type finger 11): (group enriched, 305.2 nCPM)
- ST6GALNAC2: (cell type enhanced, 206.7 nCPM)
- PCARE: (cell type enhanced, 44.0 nCPM)
- ENSG00000267335: (cell type enhanced, 3.9 nCPM)
- ZNF804B: (cell type enhanced, 1666.3 nCPM)
- HLF: (cell type enhanced, 206.3 nCPM)
- ENSG00000285953: (group enriched, 18.7 nCPM)
- SYNPR: (cell type enriched, 872.1 nCPM)
- TBX5: (cell type enhanced, 38.6 nCPM)
- AMN1: (group enriched, 218.4 nCPM)
- TMEM178A: (cell type enhanced, 210.2 nCPM)
- LRIT2: (group enriched, 30.7 nCPM)
- MTNR1B (melatonin receptor 1B): (cell type enhanced, 1.6 nCPM)
- VAMP2: (group enriched, 333.1 nCPM)
- PSEN2: (group enriched, 12.2 nCPM)
- SMIM17: (group enriched, 1.0 nCPM)
- EHMT2: (cell type enhanced, 31.6 nCPM)
- ATOH7: (cell type enhanced, 3.1 nCPM)
- BBS4: (cell type enhanced, 151.1 nCPM)
- TTBK1: (cell type enhanced, 42.1 nCPM)
- DNAJC25: (cell type enhanced, 24.3 nCPM)
- GBGT1: (cell type enhanced, 4.0 nCPM)
- DNM1: (cell type enhanced, 394.0 nCPM)
- MTUS2: (cell type enhanced, 911.1 nCPM)
- MAST1: (cell type enhanced, 193.1 nCPM)
- ARAP3: (cell type enhanced, 128.2 nCPM)
- SLC22A17: (cell type enhanced, 279.8 nCPM)
- OVCH2: (group enriched, 377.2 nCPM)
- EFNB3: (cell type enhanced, 21.6 nCPM)
- LDB2: (cell type enhanced, 583.0 nCPM)
- CERKL: (cell type enhanced, 131.1 nCPM)
- ONECUT3: (cell type enriched, 342.6 nCPM)
- SALL1: (cell type enhanced, 37.3 nCPM)
- AKAP6: (cell type enhanced, 761.9 nCPM)
- TACR3: (group enriched, 78.4 nCPM)
- TRPC5: (cell type enriched, 107.8 nCPM)
- CLSTN1: (cell type enhanced, 614.8 nCPM)
- RCOR2: (cell type enhanced, 24.6 nCPM)
- IGSF11: (cell type enhanced, 484.4 nCPM)
- TMEM178B: (cell type enhanced, 737.5 nCPM)
- KCNAB3: (cell type enhanced, 52.1 nCPM)
- PROM1: (cell type enriched, 1157.2 nCPM)
- C11orf52 (chromosome 11 open reading frame 52): (group enriched, 1.8 nCPM)
- PABPN1: (group enriched, 117.1 nCPM)
- HAPLN4: (group enriched, 12.3 nCPM)
- OR2L5: (cell type enhanced, 8.9 nCPM)
- MAPK8IP1: (cell type enhanced, 52.1 nCPM)
- DOCK3: (cell type enhanced, 1139.9 nCPM)
- IL1RAPL2: (cell type enhanced, 266.5 nCPM)
- PLXNA2: (cell type enhanced, 569.0 nCPM)
- SORCS2: (cell type enhanced, 517.8 nCPM)
- AP3S2: (cell type enhanced, 51.3 nCPM)
- ANKHD1: (group enriched, 127.1 nCPM)
- ZNF540: (cell type enhanced, 114.4 nCPM)
- PUM3: (cell type enhanced, 625.2 nCPM)
- TTLL5: (cell type enhanced, 511.3 nCPM)
- NEUROD6: (cell type enriched, 23.0 nCPM)
- GRIK4 (glutamate ionotropic receptor kainate type subunit 4): (cell type enhanced, 225.6 nCPM)
- VSTM2B (V-set and transmembrane domain containing 2B): (group enriched, 162.9 nCPM)
- NPTX1: (group enriched, 107.6 nCPM)
- CDK3: (group enriched, 3.1 nCPM)
- PDE4C: (group enriched, 6.1 nCPM)
- DAB1: (cell type enhanced, 1264.6 nCPM)
- SLC22A10: (group enriched, 70.1 nCPM)
- LUC7L2: (cell type enhanced, 243.5 nCPM)
- ZNF251: (group enriched, 75.8 nCPM)
- NEUROD4: (group enriched, 172.1 nCPM)
- KCNH5 (potassium voltage-gated channel subfamily H member 5): (cell type enhanced, 498.5 nCPM)
- RPGRIP1: (cell type enriched, 979.2 nCPM)
- GRIP1: (cell type enhanced, 1979.7 nCPM)
- MRPS18B: (cell type enhanced, 11.4 nCPM)
- SPOCK3: (group enriched, 938.7 nCPM)
- RBM14: (group enriched, 35.4 nCPM)
- CFAP99: (cell type enhanced, 16.8 nCPM)
- SHB: (cell type enhanced, 19.4 nCPM)
- HDC (histidine decarboxylase): (cell type enhanced, 217.5 nCPM)
- SHISA7: (group enriched, 37.6 nCPM)
- JMJD7: (group enriched, 5.8 nCPM)
- GPR151: (cell type enhanced, 2.1 nCPM)
- EPHB1: (cell type enhanced, 238.6 nCPM)
- MSH5: (cell type enhanced, 6.2 nCPM)
- SNAP91: (cell type enhanced, 492.7 nCPM)
- SEMA3A: (cell type enhanced, 361.9 nCPM)
- GIPC3: (cell type enhanced, 9.1 nCPM)
- LRRC39: (group enriched, 356.6 nCPM)
- GALNTL6: (cell type enriched, 2134.9 nCPM)
- PSKH2: (cell type enriched, 53.8 nCPM)
- SLC32A1: (group enriched, 55.4 nCPM)
- SLC6A18: (group enriched, 5.5 nCPM)
- CPT1B: (cell type enhanced, 10.6 nCPM)
- SHF: (cell type enhanced, 43.4 nCPM)
- ITCH: (group enriched, 107.4 nCPM)
- ASPRV1: (cell type enhanced, 1.5 nCPM)
- NBEA: (cell type enhanced, 1173.4 nCPM)
- PVALEF: (cell type enhanced, 10.1 nCPM)
- MYO19: (cell type enhanced, 36.6 nCPM)
- TRIM69: (cell type enhanced, 29.8 nCPM)
- PCLO (piccolo presynaptic cytomatrix protein): (cell type enhanced, 953.2 nCPM)
- CEACAM16: (cell type enhanced, 7.7 nCPM)
- ANKRD30BL: (group enriched, 417.5 nCPM)
- ARHGEF11: (cell type enhanced, 486.5 nCPM)
- TPBGL: (group enriched, 14.4 nCPM)
- TMEM151B: (cell type enhanced, 3.5 nCPM)
- NPBWR1: (cell type enhanced, 1.5 nCPM)
- PDE1B: (cell type enhanced, 102.4 nCPM)
- CBLN3: (cell type enriched, 80.9 nCPM)
- GPR162: (group enriched, 54.7 nCPM)
- LRRTM1: (cell type enhanced, 18.7 nCPM)
- GNB5: (cell type enhanced, 539.1 nCPM)
- SENP3: (group enriched, 12.8 nCPM)
- NR2E3: (cell type enriched, 861.9 nCPM)
- CSRNP3: (cell type enhanced, 457.8 nCPM)
- SLC24A2: (cell type enhanced, 2155.0 nCPM)
- SLC44A5: (cell type enhanced, 367.5 nCPM)
- CEP112: (cell type enhanced, 1137.5 nCPM)
- NKAIN1: (group enriched, 28.8 nCPM)
- JAM3: (cell type enhanced, 321.3 nCPM)
- C3orf70: (cell type enhanced, 147.9 nCPM)
- LINGO2 (leucine rich repeat and Ig domain containing 2): (cell type enhanced, 886.9 nCPM)
- TMEM132A: (cell type enhanced, 136.2 nCPM)
- AVP: (group enriched, 757.0 nCPM)
- ZIC1 (Zic family zinc finger 1): (cell type enhanced, 143.8 nCPM)
- MTMR7: (cell type enhanced, 389.9 nCPM)
- C1QL3: (cell type enhanced, 17.3 nCPM)
- PLCB4: (cell type enhanced, 1170.0 nCPM)
- DPYSL3: (cell type enhanced, 1140.6 nCPM)
- CDH18: (cell type enhanced, 2128.3 nCPM)
- PRR3 (proline rich 3): (group enriched, 25.9 nCPM)
- RD3L: (cell type enhanced, 73.8 nCPM)
- SFMBT2: (cell type enhanced, 997.8 nCPM)
- IGSF9B (immunoglobulin superfamily member 9B): (cell type enhanced, 208.1 nCPM)
- RSPO4: (cell type enhanced, 21.7 nCPM)
- C7orf25: (group enriched, 8.1 nCPM)
- SLC38A3 (solute carrier family 38 member 3): (cell type enhanced, 120.1 nCPM)
- MEIS3: (cell type enhanced, 61.6 nCPM)
- ALKBH6: (group enriched, 15.2 nCPM)
- CBLN4: (group enriched, 29.2 nCPM)
- GABRG2: (cell type enhanced, 215.9 nCPM)
- RTP1 (receptor transporter protein 1): (cell type enhanced, 4.5 nCPM)
- TMEM94: (cell type enhanced, 107.0 nCPM)
- CA11: (cell type enhanced, 85.8 nCPM)
- RBSN: (group enriched, 31.4 nCPM)
- CEP78: (cell type enhanced, 180.1 nCPM)
- HAUS3: (group enriched, 5.0 nCPM)
- MAPKBP1: (cell type enhanced, 335.4 nCPM)
- SKIDA1: (cell type enhanced, 17.1 nCPM)
- CELF5: (cell type enriched, 191.0 nCPM)
- GNGT1: (cell type enriched, 1546.9 nCPM)
- RBFOX1: (cell type enhanced, 6575.7 nCPM)
- SCN3A: (cell type enhanced, 346.4 nCPM)
- STMN3: (cell type enhanced, 120.0 nCPM)
- FYCO1: (cell type enhanced, 156.7 nCPM)
- HK1: (cell type enhanced, 717.2 nCPM)
- RGS9: (cell type enriched, 906.3 nCPM)
- ARMC9: (cell type enhanced, 1453.2 nCPM)
- SLC5A4: (cell type enhanced, 7.7 nCPM)
- PRSS50: (group enriched, 1.1 nCPM)
- FBXO41: (cell type enhanced, 36.0 nCPM)
- BEND6: (cell type enhanced, 156.7 nCPM)
- PABPC1L2B: (cell type enhanced, 8.4 nCPM)
- R3HDM1: (cell type enhanced, 626.1 nCPM)
- GOLGA1: (cell type enhanced, 186.3 nCPM)
- GPSM1: (cell type enhanced, 73.2 nCPM)
- SCN5A: (cell type enhanced, 51.8 nCPM)
- GRM5: (group enriched, 1299.0 nCPM)
- GGA2: (cell type enhanced, 405.2 nCPM)
- NRXN1: (cell type enhanced, 4367.9 nCPM)
- FKBPL: (cell type enhanced, 1.2 nCPM)
- PRMT8: (cell type enhanced, 102.0 nCPM)
- ZIC2: (group enriched, 47.8 nCPM)
- ASIC1: (cell type enhanced, 32.6 nCPM)
- CATSPERQ: (group enriched, 3.7 nCPM)
- INTS8 (integrator complex subunit 8): (cell type enhanced, 164.3 nCPM)
- FNDC1: (group enriched, 45.3 nCPM)
- BCL11B: (cell type enhanced, 200.9 nCPM)
- ANGPTL7: (group enriched, 11.6 nCPM)
- MANEAL: (cell type enhanced, 22.2 nCPM)
- ARPP21: (cell type enhanced, 874.3 nCPM)
- ERC2: (group enriched, 1049.6 nCPM)
- CCK: (group enriched, 202.4 nCPM)
- LASP1NB: (cell type enhanced, 29.3 nCPM)
- KCNV2: (cell type enriched, 732.8 nCPM)
- PLPP7 (phospholipid phosphatase 7 (inactive)): (cell type enhanced, 222.8 nCPM)
- MAML1: (cell type enhanced, 31.9 nCPM)
- NLRP14: (cell type enhanced, 5.2 nCPM)
- ITGA11: (cell type enhanced, 89.8 nCPM)
- ELAVL4: (cell type enhanced, 153.8 nCPM)
- LIN7A: (cell type enhanced, 290.1 nCPM)
- CDH8: (cell type enhanced, 479.3 nCPM)
- CEP104: (group enriched, 552.7 nCPM)
- CUX2: (cell type enhanced, 615.7 nCPM)
- CD8B2 (CD8B family member 2): (cell type enhanced, 3.9 nCPM)
- PHF24: (cell type enhanced, 47.6 nCPM)
- OR6B3: (cell type enriched, 33.5 nCPM)
- DIABLO: (group enriched, 22.5 nCPM)
- GUCA1C: (cell type enriched, 596.2 nCPM)
- TMEM200C: (cell type enhanced, 26.7 nCPM)
- ALDOA: (group enriched, 204.3 nCPM)
- CHMP4A: (group enriched, 11.5 nCPM)
- MAP6: (cell type enhanced, 308.4 nCPM)
- MOSMO: (group enriched, 146.3 nCPM)
- KCNN1: (cell type enhanced, 15.5 nCPM)
- RIMS1 (regulating synaptic membrane exocytosis 1): (cell type enhanced, 1470.4 nCPM)
- CATSPER2: (cell type enhanced, 306.3 nCPM)
- TAFA4: (cell type enriched, 511.3 nCPM)
- GABRB1 (gamma-aminobutyric acid type A receptor subunit beta1): (cell type enhanced, 739.4 nCPM)
- PLCB1: (cell type enhanced, 2360.5 nCPM)
- GALNT13 (polypeptide N-acetylgalactosaminyltransferase 13): (cell type enhanced, 1540.6 nCPM)
- ZNF497: (cell type enhanced, 5.5 nCPM)
- ZNF502: (cell type enhanced, 7.5 nCPM)
- SCN4B: (cell type enhanced, 29.7 nCPM)
- TCP10L: (cell type enhanced, 66.0 nCPM)
- ATP6V0D2: (cell type enhanced, 329.1 nCPM)
- SLC7A3 (solute carrier family 7 member 3): (cell type enhanced, 4.9 nCPM)
- ACSM6: (cell type enhanced, 76.8 nCPM)
- PDE2A: (cell type enhanced, 74.1 nCPM)
- LRIT1: (group enriched, 14.0 nCPM)
- CDH2: (cell type enhanced, 714.2 nCPM)
- NUTM2A: (cell type enhanced, 2.1 nCPM)
- ZNF835: (cell type enhanced, 7.7 nCPM)
- FNDC9 (fibronectin type III domain containing 9): (cell type enriched, 13.0 nCPM)
- C6orf47: (group enriched, 4.2 nCPM)
- OXT: (cell type enriched, 1009.0 nCPM)
- LIN28B: (cell type enhanced, 119.7 nCPM)
- MISP3: (cell type enhanced, 17.8 nCPM)
- C16orf96: (cell type enhanced, 15.5 nCPM)
- SGIP1: (cell type enhanced, 1607.9 nCPM)
- TIMELESS: (cell type enhanced, 54.5 nCPM)
- ISL1: (cell type enhanced, 226.3 nCPM)
- AMIGO1: (cell type enhanced, 22.2 nCPM)
- OR14A16: (group enriched, 4.1 nCPM)
- MEGF10: (cell type enhanced, 109.2 nCPM)
- CTXN3: (cell type enhanced, 9.3 nCPM)
- PCDHGA6: (group enriched, 3.9 nCPM)
- PLXNA4: (cell type enhanced, 297.0 nCPM)
- FBXO17: (cell type enhanced, 24.1 nCPM)
- BSN: (cell type enhanced, 100.7 nCPM)
- FAM237A: (group enriched, 2.4 nCPM)
- CHRM2: (cell type enhanced, 218.2 nCPM)
- CNR1: (group enriched, 246.3 nCPM)
- BSX: (cell type enhanced, 1.7 nCPM)
- IMPG1: (cell type enriched, 1299.2 nCPM)
- NCKAP5: (cell type enhanced, 1323.5 nCPM)
- GRIA4: (group enriched, 3447.8 nCPM)
- UNC79: (group enriched, 653.2 nCPM)
- FAXC: (cell type enhanced, 81.1 nCPM)
- SLC6A3: (cell type enriched, 8.1 nCPM)
- SYNGAP1: (group enriched, 57.2 nCPM)
- ALPK2: (group enriched, 101.4 nCPM)
- GTF2H4 (general transcription factor IIH subunit 4): (group enriched, 8.1 nCPM)
- CDK14: (cell type enhanced, 1302.2 nCPM)
- PKD1: (cell type enhanced, 154.3 nCPM)
- TLL1: (cell type enhanced, 301.3 nCPM)
- TUBB3: (cell type enriched, 290.9 nCPM)
- LSS (lanosterol synthase): (group enriched, 154.5 nCPM)
- P2RX6: (cell type enhanced, 27.0 nCPM)
- POU4F1: (cell type enhanced, 3.9 nCPM)
- ARL17B: (group enriched, 145.5 nCPM)
- PLPPR3: (cell type enhanced, 33.0 nCPM)
- LRRN3: (cell type enhanced, 121.7 nCPM)
- GET1-SH3BGR (GET1-SH3BGR readthrough): (cell type enriched, 90.0 nCPM)
- MDGA2: (group enriched, 2680.9 nCPM)
- DLG2: (cell type enhanced, 12775.9 nCPM)
- SEZ6: (cell type enhanced, 70.7 nCPM)
- DUSP8: (cell type enhanced, 24.0 nCPM)
- PINX1: (group enriched, 13.8 nCPM)
- CNIH2: (cell type enhanced, 52.0 nCPM)
- KCNK9: (cell type enhanced, 46.0 nCPM)
- ANKRD33 (ankyrin repeat domain 33): (cell type enriched, 89.9 nCPM)
- LZTS1: (cell type enhanced, 59.8 nCPM)
- GOSR2: (cell type enhanced, 37.6 nCPM)
- IGFL4: (cell type enhanced, 90.0 nCPM)
- KAZN: (cell type enhanced, 2221.1 nCPM)
- CPHXL: (cell type enhanced, 19.3 nCPM)
- DDX24: (cell type enhanced, 271.6 nCPM)
- NLGN1: (cell type enhanced, 2520.1 nCPM)
- MRAP2: (cell type enhanced, 46.0 nCPM)
- C2orf80: (cell type enhanced, 30.7 nCPM)
- PRSS53: (cell type enhanced, 5.5 nCPM)
- ZNF197: (group enriched, 43.2 nCPM)
- BOLA2B: (cell type enhanced, 5.1 nCPM)
- RAX: (group enriched, 188.4 nCPM)
- CCSAP: (cell type enhanced, 88.6 nCPM)
- FAM135A: (cell type enhanced, 1274.1 nCPM)
- CAMK1G: (cell type enhanced, 22.9 nCPM)
- OPN1SW: (cell type enriched, 182.2 nCPM)
- B3GLCT: (cell type enhanced, 178.0 nCPM)
- SEMA5A: (cell type enhanced, 1041.8 nCPM)
- DCLK3: (group enriched, 20.9 nCPM)
- FZD1: (cell type enhanced, 96.2 nCPM)
- NTRK1: (cell type enhanced, 52.1 nCPM)
- AHR: (cell type enhanced, 119.6 nCPM)
- FAM222A: (cell type enhanced, 185.9 nCPM)
- NOL4: (cell type enhanced, 256.0 nCPM)
- ANK1: (cell type enhanced, 502.2 nCPM)
- PSD: (cell type enhanced, 158.6 nCPM)
- ZDBF2: (group enriched, 117.1 nCPM)
- ZNF454: (cell type enhanced, 21.6 nCPM)
- SLC10A4: (cell type enhanced, 39.3 nCPM)
- KRTAP5-11 (keratin associated protein 5-11): (cell type enhanced, 3.9 nCPM)
- VSX1 (visual system homeobox 1): (cell type enriched, 482.6 nCPM)
- CLIP3: (cell type enhanced, 62.4 nCPM)
- LY6G5C: (cell type enhanced, 5.4 nCPM)
- CPT1C: (cell type enhanced, 76.1 nCPM)
- PRORP: (group enriched, 50.4 nCPM)
- CHSY3: (cell type enhanced, 502.9 nCPM)
- ACP7: (group enriched, 7.0 nCPM)
- BBS9: (cell type enhanced, 1440.7 nCPM)
- DNAAF4: (cell type enhanced, 68.0 nCPM)
- RTN4R: (cell type enhanced, 26.2 nCPM)
- GPR156: (cell type enhanced, 30.9 nCPM)
- TMEM237: (cell type enhanced, 181.8 nCPM)
- GSG1L2: (cell type enriched, 4.3 nCPM)
- BLACAT1: (cell type enriched, 7.5 nCPM)
- DSCAML1: (cell type enhanced, 2159.5 nCPM)
- OCM: (cell type enhanced, 4.0 nCPM)
- TUB (TUB bipartite transcription factor): (cell type enhanced, 309.8 nCPM)
- PLAAT1: (cell type enhanced, 140.8 nCPM)
- RELN: (group enriched, 435.9 nCPM)
- PDZD4: (cell type enhanced, 24.7 nCPM)
- ROBO2: (cell type enhanced, 3970.9 nCPM)
- WNT8A: (cell type enhanced, 3.4 nCPM)
- DRD1: (group enriched, 33.8 nCPM)
- OR2M3: (cell type enhanced, 4.0 nCPM)
- HHIPL1: (cell type enhanced, 28.1 nCPM)
- SMIM10L2A: (cell type enhanced, 22.4 nCPM)
- FBXO36 (F-box protein 36): (cell type enhanced, 113.9 nCPM)
- PCP4 (Purkinje cell protein 4): (cell type enhanced, 1033.7 nCPM)
- CACNG3: (cell type enriched, 771.3 nCPM)
- NICN1: (group enriched, 2.9 nCPM)
- HS3ST3A1: (cell type enhanced, 601.0 nCPM)
- RFPL2: (cell type enhanced, 12.1 nCPM)
- C4orf50 (chromosome 4 open reading frame 50): (cell type enhanced, 62.5 nCPM)
- RBP3: (cell type enriched, 576.8 nCPM)
- PDE6C (phosphodiesterase 6C): (cell type enriched, 262.9 nCPM)
- FEZF2: (cell type enhanced, 41.6 nCPM)
- PCSK6: (cell type enhanced, 1744.9 nCPM)
- OR2H2: (group enriched, 4.3 nCPM)
- PAX6: (group enriched, 493.4 nCPM)
- TUNAR: (cell type enhanced, 23.8 nCPM)
- GLRA3: (cell type enhanced, 116.2 nCPM)
- FSBP: (cell type enhanced, 4.1 nCPM)
- PNMA8C: (cell type enhanced, 24.0 nCPM)
- KBTBD4: (group enriched, 8.9 nCPM)
- CEP170B: (cell type enhanced, 113.9 nCPM)
- CDH12: (group enriched, 1681.4 nCPM)
- CLSTN2: (cell type enhanced, 566.4 nCPM)
- PAQR4: (cell type enhanced, 73.5 nCPM)
- TMEM145: (cell type enhanced, 81.7 nCPM)
- NAT14: (cell type enhanced, 72.1 nCPM)
- BEAN1 (brain expressed associated with NEDD4 1): (cell type enhanced, 108.2 nCPM)
- NACAD: (cell type enhanced, 18.1 nCPM)
- NT5E: (cell type enhanced, 284.0 nCPM)
- GNGT2: (cell type enriched, 385.0 nCPM)
- NIPA1 (NIPA magnesium transporter 1): (group enriched, 43.9 nCPM)
- OR10D3: (cell type enhanced, 1.2 nCPM)
- NPAS4: (group enriched, 22.3 nCPM)
- GRK4: (group enriched, 219.4 nCPM)
- PDE4B: (cell type enhanced, 1765.0 nCPM)
- PCDH17: (cell type enhanced, 139.4 nCPM)
- SCN8A: (cell type enhanced, 367.3 nCPM)
- FAN1: (group enriched, 43.0 nCPM)
- ECE2: (group enriched, 126.2 nCPM)
- CHRNA6: (cell type enhanced, 30.1 nCPM)
- CAPN10: (cell type enhanced, 44.1 nCPM)
- SPRN: (cell type enhanced, 9.5 nCPM)
- ENSG00000279983: (cell type enhanced, 12.7 nCPM)
- PIP4K2B: (group enriched, 46.4 nCPM)
- CHRNB3: (cell type enriched, 69.5 nCPM)
- COQ8A: (group enriched, 51.9 nCPM)
- PHF1: (cell type enhanced, 34.2 nCPM)
- PTGR2: (cell type enhanced, 14.1 nCPM)
- LMOD1: (cell type enhanced, 455.4 nCPM)
- RCAN1: (cell type enhanced, 65.2 nCPM)
- DCAF7: (cell type enhanced, 59.2 nCPM)
- KRT31: (cell type enhanced, 5.3 nCPM)
- OTX2 (orthodenticle homeobox 2): (group enriched, 357.2 nCPM)
- RNF144A: (cell type enhanced, 681.1 nCPM)
- EFR3B: (cell type enhanced, 239.5 nCPM)
- SMIM43: (group enriched, 8.9 nCPM)
- GRIA2: (group enriched, 980.2 nCPM)
- ANKRD34B: (group enriched, 40.7 nCPM)
- TUBA8: (cell type enhanced, 28.9 nCPM)
- BEX1: (cell type enhanced, 257.0 nCPM)
- TRIM26: (group enriched, 26.4 nCPM)
- ENSG00000260272: (cell type enhanced, 7.7 nCPM)
- DOK5 (docking protein 5): (cell type enhanced, 365.6 nCPM)
- DOCK10: (cell type enhanced, 809.4 nCPM)
- WDR83OS: (group enriched, 9.0 nCPM)
- PSMA2 (proteasome 20S subunit alpha 2): (group enriched, 9.5 nCPM)
- PRCD: (cell type enriched, 330.5 nCPM)
- MAB21L1: (cell type enhanced, 93.5 nCPM)
- TRPC4: (cell type enhanced, 117.4 nCPM)
- CTXND1: (cell type enhanced, 64.2 nCPM)
- SCN2B: (cell type enhanced, 34.1 nCPM)
- FBXO44: (cell type enhanced, 63.7 nCPM)
- PEG3: (cell type enhanced, 6.4 nCPM)
- TULP1: (cell type enriched, 427.0 nCPM)
- BHLHE22: (cell type enriched, 82.6 nCPM)
- NUP160: (cell type enhanced, 55.6 nCPM)
- GCM2: (group enriched, 3.2 nCPM)
- RNASEK: (cell type enhanced, 193.8 nCPM)
- SOX14: (group enriched, 9.7 nCPM)
- LRTM1: (group enriched, 327.4 nCPM)
- SMIM11: (cell type enhanced, 1.3 nCPM)
- IGFL2: (cell type enhanced, 3.9 nCPM)
- FNIP1: (group enriched, 173.5 nCPM)
- PCDH11X: (cell type enhanced, 645.5 nCPM)
- SYT14: (cell type enhanced, 317.6 nCPM)
- SCAPER: (cell type enhanced, 2165.4 nCPM)
- CACNA1A: (cell type enhanced, 1336.3 nCPM)
- RUNDC3A: (cell type enhanced, 62.5 nCPM)
- TBC1D30 (TBC1 domain family member 30): (cell type enhanced, 50.6 nCPM)
- FAM220A: (group enriched, 3.4 nCPM)
- HYPK: (group enriched, 25.6 nCPM)
- ZNF676: (cell type enhanced, 22.6 nCPM)
- SSTR5 (somatostatin receptor 5): (group enriched, 48.1 nCPM)
- EML2: (cell type enhanced, 265.6 nCPM)
- CLVS1: (cell type enhanced, 199.5 nCPM)
- ENSG00000260371: (cell type enhanced, 23.2 nCPM)
- RIC8B: (cell type enhanced, 320.0 nCPM)
- RBM34: (cell type enhanced, 18.5 nCPM)
- EVL: (cell type enhanced, 828.2 nCPM)
- SLC35F3: (cell type enhanced, 1145.0 nCPM)
- ST6GAL2: (cell type enhanced, 74.1 nCPM)
- SCN1A: (cell type enhanced, 430.0 nCPM)
- GRB10: (cell type enhanced, 691.4 nCPM)
- CCDC92B: (cell type enhanced, 24.0 nCPM)
- SLC1A6: (cell type enhanced, 24.0 nCPM)
- DHDDS: (cell type enhanced, 279.5 nCPM)
- GSG1L: (group enriched, 241.1 nCPM)
- ADAMTS13: (cell type enhanced, 13.5 nCPM)
- OPN4: (cell type enriched, 9.7 nCPM)
- CDH9: (group enriched, 343.0 nCPM)
- ARHGAP33 (Rho GTPase activating protein 33): (cell type enhanced, 26.2 nCPM)
- FBXL7: (cell type enhanced, 1718.9 nCPM)
- VWA8 (von Willebrand factor A domain containing 8): (cell type enhanced, 867.2 nCPM)
- TM9SF1: (group enriched, 10.3 nCPM)
- INO80B: (cell type enhanced, 7.0 nCPM)
- TULP4: (cell type enhanced, 409.9 nCPM)
- DISP3: (group enriched, 92.2 nCPM)
- SLIT1: (cell type enhanced, 133.9 nCPM)
- DNAJC28: (cell type enhanced, 4.4 nCPM)
- SYN2: (cell type enhanced, 726.2 nCPM)
- PACSIN1: (group enriched, 175.3 nCPM)
- NPM2: (cell type enhanced, 47.5 nCPM)
- NEU3: (cell type enhanced, 84.9 nCPM)
- KDM4A: (group enriched, 31.4 nCPM)
- ADCY1: (cell type enriched, 598.3 nCPM)
- KIF1A: (cell type enhanced, 334.6 nCPM)
- GPR85: (group enriched, 74.1 nCPM)
- HPCA: (group enriched, 138.3 nCPM)
- CDKL2: (cell type enhanced, 81.1 nCPM)
- SMIM40 (small integral membrane protein 40): (cell type enriched, 34.9 nCPM)
- ADGRA1: (cell type enhanced, 38.8 nCPM)
- PCDHGB4: (group enriched, 4.0 nCPM)
- LSAMP: (cell type enhanced, 4373.4 nCPM)
- ZNF223: (group enriched, 11.3 nCPM)
- IDS: (cell type enhanced, 262.3 nCPM)
- GRIK5: (cell type enhanced, 73.9 nCPM)
- NAP1L2: (cell type enhanced, 36.6 nCPM)
- GPR101: (cell type enriched, 14.9 nCPM)
- GRK7: (cell type enriched, 333.3 nCPM)
- POU3F4: (group enriched, 14.6 nCPM)
- EPB41L1: (cell type enhanced, 432.7 nCPM)
- SPDYE12: (cell type enhanced, 11.6 nCPM)
- VPS33A: (group enriched, 20.5 nCPM)
- ONECUT2: (group enriched, 581.0 nCPM)
- SLC24A5: (cell type enhanced, 44.1 nCPM)
- PHYHD1: (cell type enhanced, 104.3 nCPM)
- TCEAL7: (cell type enhanced, 71.6 nCPM)
- RPS6KA2: (cell type enhanced, 705.2 nCPM)
- RFPL1: (group enriched, 3.9 nCPM)
- TUBGCP5: (cell type enhanced, 37.5 nCPM)
- ADAMTS3: (cell type enhanced, 362.3 nCPM)
- UNC5A (unc-5 netrin receptor A): (cell type enhanced, 55.1 nCPM)
- C20orf203: (cell type enhanced, 2.0 nCPM)
- LRRC55: (cell type enhanced, 6.0 nCPM)
- INO80D (INO80 complex subunit D): (group enriched, 67.7 nCPM)
- CCR6: (cell type enhanced, 2.3 nCPM)
- VAX2: (cell type enriched, 93.2 nCPM)
- PDZD7: (cell type enhanced, 38.6 nCPM)
- CHRD: (cell type enhanced, 38.6 nCPM)
- TRPC3 (transient receptor potential cation channel subfamily C member 3): (group enriched, 224.0 nCPM)
